Organism: Homo sapiens
Source: GenCC gene-disease validity submissions

Genes (1):
- CDC14A (cell division cycle 14A): strong (autosomal recessive, ClinGen) PMID:27259055 PMID:29293958

Disease: hearing impairment and infertile male syndrome
Identifier: MONDO:0100069
